Organism: Homo sapiens
Source: miEAA, miRTarBase mature

microRNAs (45):
hsa-miR-503-5p, hsa-miR-497-5p, hsa-miR-302b-3p, hsa-miR-4524b-5p, hsa-miR-15a-5p, hsa-miR-103a-3p, hsa-miR-6838-5p, hsa-miR-5004-3p, hsa-miR-20b-5p, hsa-miR-520d-3p, hsa-miR-424-5p, hsa-miR-646, hsa-miR-627-3p, hsa-miR-520b-3p, hsa-miR-374b-3p, hsa-miR-4524a-5p, hsa-miR-4427, hsa-miR-4703-5p, hsa-miR-16-5p, hsa-miR-106a-5p, hsa-miR-578, hsa-miR-5187-3p, hsa-miR-4795-3p, hsa-miR-302e, hsa-miR-526b-3p,
hsa-miR-195-5p, hsa-miR-4680-3p, hsa-miR-520c-3p, hsa-miR-302d-3p, hsa-miR-302c-3p, hsa-miR-6870-3p, hsa-miR-3942-5p, hsa-miR-126-5p, hsa-miR-519d-3p, hsa-miR-372-3p, hsa-miR-4778-5p, hsa-miR-520a-3p, hsa-miR-93-5p, hsa-miR-520e-3p, hsa-miR-20a-5p, hsa-miR-106b-5p, hsa-miR-15b-5p, hsa-miR-373-3p, hsa-miR-302a-3p, hsa-miR-17-5p

microRNA set: TMEM100
